Compounds and their targets, Probes & Drugs
Organism: Homo sapiens

JWH-297: CNR2 (biochemical pActivity 5.82); CNR1 (biochemical pActivity 5.06)
JWH-343: CNR2 (biochemical pActivity 5.87)
JWH-209: CNR2 (biochemical pActivity 5.87); CNR1 (biochemical pActivity 6.13)
PD216978: CNR2 (biochemical pActivity 5.92)
JWH-401: CNR2 (biochemical pActivity 5.95); CNR1 (biochemical pActivity 5.77)
JWH-402: CNR2 (biochemical pActivity 5.97); CNR1 (biochemical pActivity 6.13)
Diphenyl purine derivative 5: CNR2 (biochemical pActivity 5.98; cellular pActivity 5.98); CNR1 (biochemical pActivity 7.71; cellular pActivity 7.71)
PD182046: CNR2 (biochemical pActivity 6.0); CNR1 (biochemical pActivity 6.5)
CB1 inverse agonist 2: CNR2 (biochemical pActivity 6.0; cellular pActivity 6.0); CNR1 (cellular pActivity 9.05)
PD187316: CNR2 (biochemical pActivity 6.1)
PD241539: CNR2 (biochemical pActivity 6.14)
PD223913: CNR2 (biochemical pActivity 6.15); CNR1 (biochemical pActivity 6.17); FAAH (cellular pActivity 5.72)
JWH-248: CNR2 (biochemical pActivity 6.18); CNR1 (biochemical pActivity 5.99)
JWH-323: CNR2 (biochemical pActivity 6.19)
JWH-202: CNR2 (biochemical pActivity 6.19); CNR1 (biochemical pActivity 5.78)
hBChE-IN-2: CNR2 (biochemical pActivity 6.1; cellular pActivity 6.85); BCHE (biochemical pActivity 6.2); ACHE (biochemical pActivity 5.08)
PD089438: CNR2 (biochemical pActivity 6.22; cellular pActivity 6.22); CNR1 (biochemical pActivity 7.52; cellular pActivity 8.06)
JWH-206: CNR2 (biochemical pActivity 6.3); CNR1 (biochemical pActivity 6.41)
JWH-403: CNR2 (biochemical pActivity 6.34); CNR1 (biochemical pActivity 5.67)
Diphenyl purine derivative 4: CNR2 (biochemical pActivity 6.37; cellular pActivity 6.37); CNR1 (biochemical pActivity 8.45; cellular pActivity 8.45)
PD090151: CNR2 (biochemical pActivity 6.64); CNR1 (biochemical pActivity 7.82)
JWH-406: CNR2 (biochemical pActivity 6.67; cellular pActivity 7.4); CNR1 (biochemical pActivity 5.99)
JWH 073 7-hydroxyindole metabolite-d7: CNR2 (biochemical pActivity 6.6; cellular pActivity 7.11); CNR1 (biochemical pActivity 7.26; cellular pActivity 7.14)
PD092456: CNR2 (biochemical pActivity 6.71)
PMID27215781-Compound-33: CNR2 (biochemical pActivity 6.71)
JWH-205: CNR2 (biochemical pActivity 6.74); CNR1 (biochemical pActivity 6.91)
PD091357: CNR2 (biochemical pActivity 6.79); CNR1 (biochemical pActivity 7.96; cellular pActivity 7.89)
PD092136: CNR2 (biochemical pActivity 6.82; cellular pActivity 6.77); CNR1 (cellular pActivity 7.34)
PMID27215781-Compound-32: CNR2 (biochemical pActivity 6.96)
JWH-312: CNR2 (biochemical pActivity 7.04); CNR1 (biochemical pActivity 7.14)
JWH-306: CNR2 (biochemical pActivity 7.09); CNR1 (biochemical pActivity 7.6)
JWH-363: CNR2 (biochemical pActivity 7.15); CNR1 (biochemical pActivity 6.61)
?9-THCB: CNR2 (biochemical pActivity 7.2); CNR1 (biochemical pActivity 7.68)
CHEMBL1773877: CNR2 (biochemical pActivity 7.21); MT-CO1 (biochemical pActivity 6.62); CCKAR (cellular pActivity 10.33)
Diphenyl purine derivative 2: CNR2 (biochemical pActivity 7.22; cellular pActivity 7.22); CNR1 (biochemical pActivity 8.81; cellular pActivity 8.81)
JWH-309: CNR2 (biochemical pActivity 7.31); CNR1 (biochemical pActivity 7.39)
PD242328: CNR2 (biochemical pActivity 7.36)
PD181241: CNR2 (biochemical pActivity 7.36); CNR1 (biochemical pActivity 7.82)
PD218976: CNR2 (biochemical pActivity 7.38; cellular pActivity 6.18); CNR1 (cellular pActivity 7.0)
JWH-243: CNR2 (biochemical pActivity 7.39); CNR1 (biochemical pActivity 6.54)
